Organism: Homo sapiens
Source: miEAA, miRWalk GO mature

microRNAs (25):
- hsa-miR-1-3p
- hsa-miR-103a-3p
- hsa-miR-10a-5p
- hsa-miR-124-3p
- hsa-miR-128-3p
- hsa-miR-130b-3p
- hsa-miR-133a-3p
- hsa-miR-133b
- hsa-miR-138-5p
- hsa-miR-140-5p
- hsa-miR-155-5p
- hsa-miR-15b-5p
- hsa-miR-16-5p
- hsa-miR-186-5p
- hsa-miR-192-5p
- hsa-miR-19b-3p
- hsa-miR-21-5p
- hsa-miR-215-5p
- hsa-miR-27a-3p
- hsa-miR-32-5p
- hsa-miR-335-5p
- hsa-miR-423-5p
- hsa-miR-503-5p
- hsa-miR-92a-3p
- hsa-miR-93-5p

microRNA set: GO0010001 glial cell differentiation
